nuclear pore central transport channel
Danio rerio, Gene Ontology annotations

The central substructure of the nuclear pore complex (NPC), through which nucleocytoplasmic transport of RNAs, proteins and small molecules occurs. The central transport channel is filled with FG-nucleoporins, which form a selective barrier and provide a series of binding sites for transporter proteins. Characterized S. cerevisiae FG-nucleoporins include Nup159p, Nup145Np, Nup116p, Nup100p, Nsp1p, Nup57p, Nup49p, Nup42p, Nup53p, Nup59p/Asm4p, Nup60p and Nup1. Characterized vertebrate FG-nucleoporins include Nup214, Nup98, Nup62, Nup54, Nup58/45, NLP1, and Nup153.

Identifier: GO:0044613
Synonyms: nuclear pore central channel; nuclear pore central plug; nuclear pore transport channel
Parent terms: is a nuclear protein-containing complex; part of nuclear pore
Aspect: cellular component
Evidence codes: IBA biological aspect of ancestor

Genes annotated directly (3):
- nup35 (nucleoporin 35): part of, IBA
- nup54 (nucleoporin 54): part of, IBA
- nxt2 (nuclear transport factor 2-like export factor 2): part of, IBA
